Organism: Homo sapiens
Source: Harmonizome dataset DEPOD Substrates of Phosphatases
Set type: phosphatase
Association: substrate-phosphatase associations from curation of literature and protein informatics databases
Measurement: association by data aggregation

Genes (1):
CD247

Gene list: PTPN4
protein tyrosine phosphatase, non-receptor type 4 (megakaryocyte). The protein encoded by this gene is a member of the protein tyrosine phosphatase (PTP) family. PTPs are known to be signaling molecules that regulate a variety of cellular processes including cell growth, differentiation, mitotic cycle, and oncogenic transformation. This protein contains a C-terminal PTP domain and an N-terminal domain homologous to the band 4.1 superfamily of cytoskeletal-associated proteins. This PTP has been shown to interact with glutamate receptor delta 2 and epsilon subunits, and is thought to play a role in signalling downstream of the glutamate receptors through tyrosine dephosphorylation. [provided by RefSeq, Jul 2008] (NCBI Entrez Gene Database, 5775)
Link: http://www.koehn.embl.de/depod/showp.php?gene=PTPN4
